endonuclease activity
Macaca mulatta, Gene Ontology annotations

Catalysis of the cleavage of ester linkages within nucleic acids by creating internal breaks.

Identifier: GO:0004519
Parent terms: is a nuclease activity
Child terms with annotated genes: DNA endonuclease activity (60); RNA endonuclease activity (81)
Aspect: molecular function
Evidence codes: IBA biological aspect of ancestor; IEA electronic annotation

Genes annotated directly (2):
- N4BP2 (NEDD4 binding protein 2): enables, IBA; IEA
- DIS3 (DIS3 homolog, exosome endoribonuclease and 3'-5' exoribonuclease): enables, IBA; IEA

Genes annotated directly: enables, IEA (48):
- A0A5F7Z7S6
- A0A5F7Z8Z3
- A0A5F7ZA72
- A0A5F7ZBV9
- A0A5F7ZDG8
- A0A5F7ZIA3
- A0A5F7ZKA1
- A0A5F7ZPG5
- A0A5F7ZV64
- A0A5F7ZWL7
- A0A5F7ZX02
- A0A5F7ZY91
- A0A5F7ZZ33
- A0A5F7ZZ89
- A0A5F8A0F8
- A0A5F8A103
- A0A5F8A5A2
- A0A5F8A7E5
- A0A5F8ACK1
- A0A5F8AFW1
- A0A5F8AGL5
- A0A5F8AGV2
- A0A5F8ALF4
- A0A5F8ALL2
- A0A5F8AR17
- A0A5F8ARJ5
- ANKLE1 (ankyrin repeat and LEM domain containing 1)
- APEX1 (apurinic/apyrimidinic endodeoxyribonuclease 1)
- APEX2 (apurinic/apyrimidinic endodeoxyribonuclease 2)
- DNASE1L3 (deoxyribonuclease 1L3)
- ERCC5 (ERCC excision repair 5, endonuclease)
- ERN1 (endoplasmic reticulum to nucleus signaling 1)
- ERN2 (endoplasmic reticulum to nucleus signaling 2)
- EXOG (exo/endonuclease G)
- GIN1 (gypsy retrotransposon integrase 1)
- LAS1L (LAS1 like ribosome biogenesis factor)
- MRE11 (MRE11 homolog, double strand break repair nuclease)
- MUS81 (MUS81 structure-specific endonuclease subunit)
- NYNRIN (NYN domain and retroviral integrase containing)
- RAG1 (recombination activating 1)
- REXO4 (REX4 homolog, 3'-5' exonuclease)
- RNASEH1 (ribonuclease H1)
- SCAND3 (SCAN domain containing 3)
- SETMAR (SET domain and mariner transposase fusion gene)
- SMG6 (SMG6 nonsense mediated mRNA decay factor)
- SND1 (staphylococcal nuclease and tudor domain containing 1)
- TBC1D13 (TBC1 domain family member 13)
- ZRANB3 (zinc finger RANBP2-type containing 3)

Further genes annotated to more specific terms (91):
A0A5F7ZTT7, AGO2, AGO3, AGO4, ALKBH1, ANKZF1, APLF, ASTE1, BIVM, CPSF3, DBR1, DCLRE1C, DFFB, DICER1, DNA2, DNASE1, DNASE1L1, DNASE1L2, DNASE2, DNASE2B, DROSHA, ELAC1, ELAC2, EME1, EME2,
ENDOU, ERCC1, ERCC4, EXO1, FAN1, FASTKD5, FEN1, GEN1, HMGA2, INTS11, KHNYN, LACTB2, MBLAC1, MGME1, MLH1, MRPL44, NEIL1, NEIL2, NEIL3, NOB1, NTHL1, NUDT12, NUDT16, OGG1, PIWIL1,
PIWIL2, PIWIL3, PIWIL4, PLD6, PMS1, PMS2, POLB, POP1, POP5, POP7, PRORP, RAD50, RAD51C, RBBP8, RCL1, RNASE1, RNASEH2A, RNASET2, RPP30, RPP38, RPP40, RPS3, SLC25A16, SLFN11, SLFN14,
SLX1A, SPO11, SWT1, TATDN1, TATDN3, TSEN2, TSEN34, TSNAX, XRCC1, XRCC3, XRCC5, XRCC6, ZC3H12A, ZC3H12B, ZC3H12C, ZC3H12D
